Organism: Macaca mulatta
Source: Gene Ontology annotations
Aspect: cellular component
Evidence codes: IBA biological aspect of ancestor; IEA electronic annotation

Genes annotated directly (2):
- ITGAV: part of, IBA; IEA
- ITGB8: part of, IEA

GO term: integrin alphav-beta8 complex
An integrin complex that comprises one alphav subunit and one beta8 subunit.
Identifier: GO:0034686
Synonyms: alphav-beta8 integrin complex
Parent terms: is a integrin complex
